# regulation of Rho protein signal transduction

Organism: Candida albicans SC5314
Source: Gene Ontology annotations
Aspect: biological process
Evidence codes: IGI genetic interaction

Any process that modulates the frequency, rate or extent of Rho protein signal transduction.

Genes annotated directly (1):
- SDD3: acts upstream of or within, IGI with CGD:CAL0000181133 PMID:39688394

Further genes annotated to more specific terms (2):
- SAC7 (Sac7p)
- LRG1 (Lrg1p)

Identifier: GO:0035023
Parent terms: is a regulation of small GTPase mediated signal transduction
Regulates: regulates Rho protein signal transduction
Child terms with annotated genes: negative regulation of Rho protein signal transduction (2)
